# mitochondrial outer membrane fusion

Organism: Aspergillus nidulans FGSC A4
Source: Gene Ontology annotations
Aspect: biological process
Evidence codes: IBA biological aspect of ancestor; IEA electronic annotation

The membrane organization process that joins two mitochondrial outer membranes to form a single membrane.

Genes annotated directly (3):
- ANIA_01093 (dynamin-related GTPase MGM1): involved in, IEA
- ANIA_06897 (mitofusin): involved in, IEA
- ANIA_08248 (mitofusin complex protein UGO1): involved in, IBA

Identifier: GO:1990626
Synonyms: mitochondrion outer membrane fusion
Parent terms: is a outer mitochondrial membrane organization; part of mitochondrial fusion
